Organism: Homo sapiens
Source: Rat Genome Database disease ontology annotations
Evidence codes: IAGP association of genotype and phenotype

Genes annotated directly (2):
- CABP4 (calcium binding protein 4): IAGP from ClinVar; IAGP from OMIM; IAGP from ClinVar PMID:16960802; 3 more
- RIMS2 (regulating synaptic membrane exocytosis 2): IAGP from ClinVar PMID:16199547; IAGP from ClinVar PMID:25741868

Disease: Congenital Stationary Night Blindness 2B
Identifier: DOID:9004066
Synonyms: cone-rod synaptic disorder, congenital nonprogressive; congenital stationary night blindness, incomplete, autosomal recessive; congenital stationary night blindness, type 2B; CRSD; CSNB2B
Parent terms: is a congenital stationary night blindness
